Organism: Drosophila melanogaster
Source: FlyEnrichr library GO Biological Process GeneRIF
Set type: genes linked to the term through PubMed papers that mention both

Genes (15):
Egfr, Parp1, CenG1A, Apc, step, Pld, CadN, Arf1, siz, garz, asrij, Wnt5, Axn, 192347, Tnks

Set: protein ADP-ribosylation (GO:0006471)
